# Pioglitazone

Organism: Homo sapiens
Source: Enrichr library IDG Drug Targets 2022
Set type: protein targets of a drug or compound
Resource: https://drugcentral.org/

Genes (9):
- CISD1 (CDGSH iron sulfur domain 1)
- CA2 (carbonic anhydrase 2)
- ABCB11 (ATP binding cassette subfamily B member 11)
- PPARA (peroxisome proliferator activated receptor alpha)
- MAOB (monoamine oxidase B)
- CISD2 (CDGSH iron sulfur domain 2)
- PPARG (peroxisome proliferator activated receptor gamma)
- AKR1B1 (aldo-keto reductase family 1 member B)
- MAOA (monoamine oxidase A)
